Organism: Homo sapiens
Source: ChEA3 tissue library, lung
Content: genes co-expressed with the factor in samples of this tissue

Co-expressed genes (300):
GMEB1, PAICSP1, RAB6C, ACTA1, CEP76, TMEM168, PNLIPP1, PAXIP1, KCNN1, EID2B, RP11-147I3.1, FOXH1, SYNJ2BP, CXXC5, ACTG1P23, FAM197Y7, RP11-346C16.4, BDNF, PUDP, RPL26P19, PCDHB9, FAM197Y3, MIEF2, FAM135A, QTRT2,
RASSF9, P2RY11, AGO4, RP11-12M9.4, TREH, UBE2Q2P1, HCFC1R1, NKX6-2, CNDP1, MAP2K7, RPL30P15, ZNF215, SEPTIN7P9, SLC25A33, AC079753.4, GID4, ATP5F1AP2, CTD-2179L22.1, SYDE2, TSC22D2, MAP4K5, ZNF584, PCDHB13, DHRS7, GRM1,
RNF214, ANKRD40, RPL7P9, HMGB1P39, TADA2B, CATSPERH, GRM6, SLC8B1, TOMM7, ACTR3C, RPL30P14, CNTD1, KLC4, TLR10, SLC25A17, PRAF2, IQANK1, VSNL1, RP11-365F18.3, ZFAND3, ST20, UBE2V2, RP11-346I3.2, RPS13P2, PABPC1P11,
SLC46A1, HAUS3, KICS2, CCNI2, ZRANB3, MTND2P12, QNG1, GATD1, TFEB, RAB14, NDRG3, FAM227B, SLC25A14, RP11-153I24.5, NACA4P, LRRC47, SPATA21, NUDT16L1, ZGRF1, ZNF567, GPX7, MALSU1, TEPSIN, AC105339.1, FAM78B,
ARHGAP1, THG1L, LSM7, BBS12, HRK, TIMM44, PRELID2, DISP2, SMARCC1, PIDD1, ZNF808, PIPSL, ZFP37, TXNDC17, RPP30, IAPP, ASB18, TMEM50B, AC008686.1, COL13A1, PDK2, FEZ2, CSPP1, SNAPC4, MILR1,
FRA10AC1, RP11-290O12.1, ACOT1, TSPAN5, LDB3, EMC4, TFB1M, NEK6, RP11-548H18.2, CROCCP3, SRP54-AS1, KIAA1958, NSUN5P2, C2orf92, HMGCL, CARM1LP, RHOXF2B, ANKRD19P, EMILIN3, AGBL4, FN3KRP, ZNF69, CUTA, MCTS1, MAPDA,
NDUFC2, DRC12, BNIP2, UVSSA, SKA2, CEP41, SAYSD1, TIGD6, IFITM2, CEP295, SAG, EBPL, SLC2A4, AC063976.7, PARPBP, BHMT, GTF2H2B, CCDC38, NCR1, MRPS17, TMPRSS11B, LMOD1, PRKRIP1, ELF2, SYT17,
NME4, ZNF275, RP11-617J18.1, OGG1, SOWAHC, B4GAT1, RP11-288H12.3, CALN1, TRIM55, YIPF2, RPS4XP22, NFS1, POMT1, ZNHIT1, SPOUT1, ATP6V1C2, PIN4, TOMM22, B3GALT6, MEA1, SLC38A6, KAZN, RNF181, RP11-461G12.2, ZNF2,
CCDC27, SIM1, ZSCAN5A, RPS16, CWC25, PTPMT1, MT-CYB, USP18, ZNF212, VPS37C, SLC38A7, RP11-331G2.6, AFG3L1P, POMP, NTPCR, LSM2, TUBGCP6, MTDH, GCNT4, ZNF347, SKP2, MTND1P23, RHBDL2, GPX1P1, OSBPL9,
SDHA, MYO18A, GPT2, PEX11B, POLR1F, MRPS15, FAM216A, SNX22, GCC1, PYGO1, ELOCP4, FAM184B, AL162426.1, AC005042.1, AC006499.9, AC008622.1, AC008641.1, AC011380.1, AC012363.1, AC015818.6, AC016734.1, AC018902.1, AC022210.1, AC026449.1, AC055866.1,
AC063956.1, AC063956.2, AC069499.1, AC073130.2, AC104581.1, AC105009.1, AL049872.1, AL135842.1, AL138751.1, AL158839.1, AL356135.1, AP001888.1, CH17-184J24.2, CH17-184J24.3, CH17-184J24.4, CH17-220P3.1, CH17-220P3.2, CH17-220P3.3, CR759815.1, CR847794.1, GU182354.3, GU182354.5, GU182358.3, IGHD1-1, IGHD1-14,
IGHD1-20, IGHD1-26, IGHD1-7, IGHD1OR15-1A, IGHD1OR15-1B, IGHD2-21, IGHD4-11, IGHD4-17, IGHD4-23, IGHD4-4, IGHD4OR15-4A, IGHD4OR15-4B, IGHD5-12, IGHD5-18, IGHD5-24, IGHD5-5, IGHD5OR15-5A, IGHD5OR15-5B, IGHD6-13, IGHD6-19, IGHD6-25, IGHD6-6, IGHD7-27, IGHVIII-22-2, NMTRS-TGA3-1

Transcription factor: ZNF177 (zinc finger protein 177)
